# clathrin heavy chain binding

Organism: Schizosaccharomyces pombe
Source: Gene Ontology annotations
Aspect: molecular function
Evidence codes: IBA biological aspect of ancestor

Binding to a clathrin heavy chain.

Genes annotated directly (2):
- clc1 (clathrin light chain Clc1): enables, IBA
- yap18 (ENTH/VHS domain protein): enables, IBA

Identifier: GO:0032050
Parent terms: is a clathrin binding
